Organism: Homo sapiens
Source: Enrichr library Rummagene transcription factors
Set type: gene sets mined from supplementary tables of open-access papers
Resource: https://rummagene.com/

Genes (10):
CYLD STAMBP USP11 USP28 USP35 USP39 USP4 USP44 USP7 USP9X

Gene list: PMC6929034-ijms-20-05997.nxml--DUB ZUP1
Study: PMC6929034
